Organism: Danio rerio
Source: Alliance of Genome Resources disease annotations
Evidence codes: IEA electronic annotation

Associated genes (1):
- carmil2 (capping protein regulator and myosin 1 linker 2): implicated via orthology, IEA based on CARMIL2 (Hsa)

Disease: immunodeficiency 58
A combined T cell and B cell immunodeficiency characterized by defective T-cell function with decreased Treg cells and deficient CD3/CD28 costimulation responses in both CD4+ and CD8+ T cells, variable impairment in B-cell function, early-onset skin lesions, recurrent respiratory infections or allergies, and chronic persistent infections that has material basis in homozygous or compound heterozygous mutation in the CARMIL2 gene on chromosome 16q22.1.
Identifier: DOID:0111984
Synonyms: IMD58; severe combined immunodeficiency due to CARMIL2 deficiency
Parent terms: is a autosomal recessive disease; is a combined T cell and B cell immunodeficiency
